Organism: Homo sapiens
Source: ChEA3 tissue library, other lower GI
Content: genes co-expressed with the factor in samples of this tissue

Co-expressed genes (300):
CTSL3P, PDE4DIPP1, RSPO4, COL22A1, HAND1, CTSLP8, MYLKP1, RP11-513O17.1, CACNG4, IGHV3-33-2, AGFG2, CLU, PALD1, LGI2, GPR20, AC006022.4, EPHA4, ANKRD30BP1, LY6H, MYH13, NPY, NKX3-2, IGLV3-16, ISCA1P3, RP11-747H12.3,
KIT, TAFA1, CH17-262O2.1, GAGE12F, GAGE12G, ADGRA1, HOXC12, TRAV8-5, RP11-642E20.3, ADRA2B, SPRY4, GLP2R, AMPD3, GFY, RPL36P19, ANKS1A, PLVAP, PDE4C, ANO1, SRIP2, EDN3, AC012512.1, ATP2A3, IGHV3-29, MAGEA4,
RP11-178H8.3, NPBWR1, OR7A1P, OR7A15P, AC152010.1, CTSL, IGKV2D-23, PRKCQ, DCHS2, NTRK2, PDE2A, PCDHB8, CYCSP49, IGHVIII-44, KRTAP4-1, RP11-1252D15.1, CD300A, RIT2, FAM90A5, PRKAR2B, MAGEA6, ANXA3, KCNA6, GSX1, UBE2QL1,
OR2L13, INMT, PCDHA14, FGF3, DKK2, UGT2A3P7, USP40, PTH2, RP4-771M4.2, RP11-218E15.1, AC004987.9, ZNF885P, GPR52, PDLIM1P2, KCNJ12, OSR1, CARD11, GRPR, CA2, NFASC, IBA57, NOTUM, MTND3P20, DPP10, APLP2,
SLC23A2, CTXN3, SPANXC, PABPC1L2B, TMPRSS11E, GABRA4, CH507-216K13.1, WI2-2334D6.1, CCZ1B, ADD2, ETV1, BARX1, PCDH10, AC019185.2, FGL2, TRAV8-4, TRAV18, RP5-1121H13.1, RAB6B, CALY, IGF2, LYRM2, RP11-162P23.2, SPOPL, DOCK3,
AC007387.2, RP11-169D4.3, RP11-468N14.4, FGF21, MAGEA3, AC092162.2, CYP3A52P, RP11-776K3.1, KRTAP22-2, AFAP1L2, NOX3, PROKR2, RCAN2, CTB-158E9.2, DPEP3, BCHE, CRHR2, DSCR4, HPCAL4, RP11-328P23.2, NPR3, RP11-281B1.2, BHMT2, KCTD12, EPCIP,
SCARA3, CLDN5, FAM90A13, PFKM, RP11-494K3.2, IGKV6D-41, LCE1C, TRIM6-TRIM34, CARD17P, AF228730.8, GABRB1, AHCYL2, COL13A1, CTD-3187F8.6, RP11-642E20.2, VAV2, CEACAM5, AC011513.3, ABCC4, CIT, KANK2, HMGA1P5, CCZ1, SH3RF3, NEK6,
MROH5, HLF, LINC00328-2P, SIGLEC30P, STIM2, PCDHA1, ADAMTS7P3, STK32B, CACNA1H, DPP3P2, CXCL12, ANGPTL6, DNAJB5, FOXF1, CEACAM6, CPE, KCNK3, CYCSP6, RNF112, DGKZP1, SYTL2, AC104650.1, UGT2A2, LA16C-349E11.1, UGT1A6,
ITPK1, PROM1, STK17A, SSTR5, DUX4L35, RASSF2, TPSG1, UGT1A12P, NINL, PROSER1, GDNF, GFOD1, ELOVL6, FABP5P7, PKP1, RP11-618I10.2, IGHV1-45, RNPS1P1, APP, CTD-2012J19.2, FGF19, UGT2B10, IRAG1, RPA1, EPHA3,
PHKA1, FXYD6, RP11-125O5.2, RP11-66N11.6, ARF3, TOX, PTPRN2, FNBP1, FGFRL1, KRT6B, PLXDC1, PIK3CG, GHR, LL22NC03-24A12.9, CAPN11, PGAM1P7, ADCY4, KERA, UGT2B4, TOLLIP, HIPK2, CTDSPL, ITM2C, FIBIN, FGFR1,
GDF2, GOT2, PTGIS, RP11-728C8.1, BST2, PCDHB17P, PEDS1-UBE2V1, UGT1A9, VCF2, RPS12P21, LMO2, ITGA10, ADAD1, ZNF773, FTH1P22, COL9A1, NISCH, OGDHL, ADGRD1, RPSAP71, DAO, PLAT, JAM3, MAT1A, CTC-490E21.13,
IFNA22P, LRCH1, RP11-1267H10.4, MCF2, CFHR4, HP, DOCK6, RP11-368M16.9, PGAM4P1, SMIM3, HTRA3, PHB1P16, ITGB1P1, SALL4P2, ERVK3-1, TSC22D4, AKAIN1, NBL1, VWA2, STARD13, SYNM, TRBJ1-4, RP11-1267H10.3, SRIP3, DUSP22

Transcription factor: HOXC10 (homeobox C10)
